Gene set: hsa-miR-514b-5p
Species: Homo sapiens
Database: Harmonizome dataset TargetScan Predicted Nonconserved microRNA Targets
Link: http://www.targetscan.org/cgi-bin/targetscan/vert_70/targetscan.cgi?mirg=hsa-miR-514b-5p
Set type: microRNA
Association: target gene-microRNA associations predicted using nonconserved miRNA seed sequences
Measurement: association by computational motif search

Genes (551):
ZNF273 GON7 ZNF492 EPOP TIFA GPR37L1 ZNF718 ABCB5 EIF2AK1 TICAM2 FOLR1 RBM17 DNAJC24 UBR4 MPHOSPH10 ZNF680 ZNF92 NCOA3 THPO UACA INTS5 CKS2 CCL7 GPRIN3 BCLAF1
TM6SF1 BRCA2 NUDT15 MINDY2 TMED7-TICAM2 PNRC1 GASK1B SIRPB1 ADTRP FCRLB BCKDHB SAMD5 ZFP69 RNFT2 NIPAL4 ACP1 DARS1 TTC9C PARS2 ZNF90 TRMT6 ZNF254 GGCT HYLS1 AGXT2
OLA1 ALG13 FLACC1 PDE3B GUCY2C F5 GMFB PMS2 ACER1 SERPINB9 MTM1 ANGPTL3 COMMD2 DHX36 HEPHL1 PLEKHA3 KRABD5 KRTAP2-3 IBTK PER2 ZNF100 RFX3 KTI12 AKTIP SLCO5A1
GCNT4 FAN1 RPL27A TOB1 SEPSECS PSIP1 NFX1 TIGD6 KLF9 WTAP TNFSF12 VCAM1 GPR137B JUN PEX12 ABCC2 NSUN3 IL13RA1 ZNF708 DNAJC9 ANGPT2 FGF21 PURB MARCHF3 RBM5
GATM TRPM8 KLHL20 SLC36A4 CCDC47 N4BP2L1 DCAF12L1 COMMD4 SH3BP5 KDM4C RCAN1 MROH8 SLC22A2 ZNF596 GPC5 CYFIP1 ARPC5L DOCK7 CNOT4 CHST6 SLC30A8 PREPL INSC PRAMEF15 GLYATL3
CCL22 FLRT2 ZNF714 VCPIP1 PRAMEF4 CHRM2 TAGAP FGFR1OP2 FANCA LSM2 SOCS5 ZNF200 SRP19 STK26 ZNF605 UTP3 PRAMEF11 PRAMEF9 FXYD3 FAM199X PI4K2B PEX26 STAMBP UPF2 ZSCAN12
GALK2 PAMR1 PEX11G MTG1 RUNDC3B RESF1 HORMAD1 C15orf40 RO60 HHLA2 TAF1C TOX2 SNX21 PBLD SCN9A ALDH3B1 PPM1B MGAM FHAD1 C1orf50 PIGH ALPK1 FOXM1 ICE1 DST
XAF1 ZBTB5 SYNE4 TMEM182 C2CD5 CALM1 ZNF264 NECAP1 PHF20L1 METTL23 ZNF692 CEP44 THBS1 PTGER3 GNAZ ATAD3C COX11 SRGN PRAMEF5 TUFT1 GPD1 AGPAT5 DNAL1 CD24 GNG2
SLC40A1 PPHLN1 TPSG1 CYP4V2 PATE4 KERA LRBA LEPROTL1 FEZ2 ZNF578 PIGZ MPV17L LIAT1 UBQLN3 PPIL1 LCMT1 PPP2CA NID1 SLF2 SCD5 DCP2 TMEM131 ERI2 SMC2 ATXN3
MAZ TARS3 EIPR1 CCPG1 HS2ST1 STAT1 PRDM16 SPON2 GUCY1A1 DIDO1 ZBTB41 PPP1R10 VPS18 THOC7 GPR158 TMTC3 ANKRD27 HSF2BP JADE1 SEC24A PIGO ACTR2 ZNF124 ERICH3 RFC1
MYLK4 RIBC1 TMEM161B C8orf82 GPR179 NEDD4L SYN1 PKIB IL10 PRDX6 PTRH2 SLC25A21 ZC3H10 PKDREJ MTO1 COL22A1 ASCL4 SLITRK1 GHITM MYCL SRP68 TNF HDDC3 KLF17 ATG2B
BBIP1 PPTC7 RET CNTNAP2 ZNF501 ZBED3 YES1 AMN1 ZNF558 TMEM14B TMEM74 CEP152 TMEM229B DENND1B INTS14 DGKB FHIP1A POLR1B KIFBP RNF20 CENPBD1P GPM6B MAP6D1 WDR1 HDDC2
EOMES DNAJC15 STX2 SYTL2 HACD2 TSEN2 TMEM64 DEGS1 ADPGK ERMP1 ARMCX5 CEP70 CADM2 ENAH SLITRK3 ADGRF3 RAB18 SLC16A12 HJURP POLR3A KLF10 NAAA EFCAB5 CCDC25 SNCA
REG3G SLC7A11 IGF1R GPR75 CYP8B1 GAB4 CSNK1G3 NIPSNAP3A ZNF431 FCRL5 NOS1AP CBR4 RPS6KA5 MYO1E ZBTB24 PIK3R6 UEVLD TPM1 RGPD1 ZNF451 RGPD4 GLRA2 ZNF415 MGARP RIT2
RPL34 SENP6 KCNK1 FIP1L1 ITGA10 VPS26A NRM CCR5 TIMM21 ZNF81 CHTOP LSM8 HACD1 RPL15 ADAT2 NUDCD3 USB1 CDH23 GREB1 DCAF5 SPRR3 JCHAIN RABL3 PDIA6 MRPL44
PJA1 FOXG1 TTN PTCRA ZFP62 CBLB PHF21B UNC5D PBXIP1 TRIQK VNN2 ZNF318 WSCD1 CIAPIN1 MCTP2 LDAH CC2D2B NALCN RTKN2 CLNS1A HHLA1 BTBD6 KLHL4 RGS6 ACSM2A
HRG ABRA ZNF587 NUDT12 SASS6 IARS1 PRKAA1 GRIA4 BYSL RNF125 ARHGEF35 SPTLC2 ZNF665 UBXN2B TBC1D24 DSEL SOX1 GIT2 YTHDC2 PCF11 CTBP2 SLC6A2 NPAT ZEB2 CTDSPL2
PHTF2 ITSN2 BNIP3L STAT2 USP4 ZIC3 TRIM6-TRIM34 TRAK2 SANBR CFAP65 SMARCC1 PDE7B DDHD2 OGT PLK2 SNX18 SNX10 RHOU SRPK1 CIMAP3 TRIM34 SNRPD1 PPFIA4 TRAPPC8 ANKS1B
ZNF417 NEK5 ZG16 BNC2 C10orf105 PPP2R2A EBAG9 NUP35 RAB15 RALA PCDHB5 KDM5A PTX3 TM4SF18 TBC1D13 CDKL2 ZNF354B SDR42E1 KCNIP1 OVCA2 GEN1 SERBP1 SEMA5A KCTD13 HNF1B
GPHRA MICAL2 PLA2G3 MYC NPL SETD5 BMP3 FNDC3A THRB OLIG3 SLC26A6 ZNF91 COX15 SMKR1 HRH4 SELPLG LCOR MXD3 ZNHIT6 PRUNE1 HAUS6 ATPSCKMT SSTR1 GOSR2 SH2D7
AGTPBP1 RC3H1 MICU3 PSD4 PRKAA2 GRPEL2 FAM124A PGP PGM5 IDH3A JAGN1 SLTM PRP4K GLP1R PRKX OSTM1 RAB5IF MAPK1IP1L AGAP1 ARHGAP36 PATE3 PHACTR2 PATE1 FBXL19 SAP30L
ST6GALNAC1 NCK2 ACTB SUSD1 MSANTD4 PPP4C ATP8B2 DPH1 AASDHPPT CLVS1 FAM107B TRIM45 CCDC13 ADAM8 PLPP5 GDI2 AQP9 ITPRIP ZNF506 MAP3K7CL SLC6A8 FNDC3B CSNK2A1 NAPG TGIF2-RAB5IF
CHODL
